Organism: Mus musculus
Source: miEAA, miRTarBase mature

microRNAs (2):
- mmu-miR-340-5p
- mmu-miR-425-5p

microRNA set: Agfg2
